Disease: Usher syndrome type 1B
Species: Rattus norvegicus
Database: Alliance of Genome Resources disease annotations
Description: An Usher syndrome type 1 that has material basis in homozygous or compound heterozygous mutation in the MYO7A gene on chromosome 11q13.
Identifier: DOID:0070655
Synonyms: USH1B; Usher syndrome type IB
Parent terms: is a Usher syndrome type 1
Evidence codes: IAGP association of genotype and phenotype; IEA electronic annotation

Associated genes (1):
- Myo7a (myosin VIIA): implicated, IAGP PMID:15965244 | implicated via orthology, IEA based on MYO7A (Hsa)
